Organism: Homo sapiens
Source: Harmonizome dataset TISSUES Text-mining Tissue Protein Expression Evidence Scores (part 2 of 2)
Set type: tissue
Association: protein-tissue associations from automated text-mining of biomedical literature
Measurement: association by text-mining

Genes, continued:
MAS1 NRF1 CPB1 DLD BCAT1 GNAS CALCRL PRUNE2 PCDHA10 CDH11 PSMB4 EML5 RLIM KIF1B REG3G PACRG KCNS1 CEBPD FOXI1 CBL NUCB2 CPLX2 NCK2 RIT2 TTPA
OXR1 CYSLTR2 VAMP4 SERF1A SERF1B LPAR2 PEX6 EFHC1 PSMD1 NCLN TAC3 CRHBP OCM2 MYD88 TPH2 SIAH1 HOXA1 SRRM1 ARFGEF2 PTH2R RP1L1 COL25A1 TYMP CAMSAP3 HS1BP3
GSN PPP1CC TRIM9 CRIPT EPHX2 SIN3B HOXC11 SDK2 SLC44A1 BCAT2 PPP6R1 ATF2 FAIM RAB8A CHRD GNRH2 BEST2 NTSR2 ATP2A2 FLOT1 GPR37L1 DGKI MXI1 SQOR OGDH
GPRIN1 HNMT CANX LCN2 BBS1 PISD UBE4A SOX9 SLC4A4 ARHGEF12 OR1D2 PIN1 CHD7 SPARCL1 KATNA1 DTNB DERL1 MKNK2 MIR19A SLITRK6 STK36 TACC3 GYPA TRPM3 MTMR2
POU6F1 KANK2 AKAP1 EIF6 AURKB ITPKA ATOX1 DDIT4 PRKG2 JAG2 CLCN2 PDCD5 FZD9 CDH9 NR5A1 POU3F3 KCNK13 JUND FEM1C EXOC8 CDCA7L PIEZO1 TGOLN2 CYFIP2 LAMP2
GLI4 NPW PTBP2 STIM2 AFF2 ST8SIA4 LRCH4 APBA2 STAC2 HTR2A DMRT3 QPRT CD55 CPA6 EEF1A2 SLC4A8 GCK SIK1 RANBP2 PRMT8 NEUROG3 ERMN SYT9 LY6D EXOC7
SPAG9 AKAP7 ARL13B TRGJP2 VANGL2 PLEKHN1 TOP2B MTNR1A RAB1A G6PD SRGAP1 PHF3 NXNL1 ASS1 TPBG ROCK1P1 NLE1 NEXN KCNV1 DNAJA1 NHLH1 ZIC2 IFNL3 DNM3 RAB3C
RASAL2 NRXN3 LPAR4 KRT73 ITM2B RASGRP1 ARNT2 ECE1 RTN4RL1 RPIA ALDH1A2 EIF4A2 PPP2R2B GRK6 SLC16A1 PDP1 IGFBP4 VIPR2 YWHAG PNP RAPH1 ZBTB20 MIR15B KIF3C KYNU
ABCE1 CDON VPS18 SKAP2 KCTD8 NXPH3 ASTN2 SLC30A7 MPO PPA1 C1S NAGLU DAP HOXB2 TST ATP23 RIC8A MAPK8IP3 CACNA2D3 RTP1 NECAB2 MINK1 TMEM237 WIZ ASMT
APBB2 CD59 TAL2 SOX6 GABARAPL1 NAPEPLD SSTR4 SAA4 SH3GL3 HSPD1 HSPA1L ZFYVE27 SGK1 NETO2 HRH2 CCR1 RND3 NONO KLF6 NKD1 CADM4 PUS10 DAXX WWOX RTN1
PBXIP1 AGAP3 ANXA1 NELFB RIPK1 NDUFA13 BIK KCNS3 CYTH1 IFT140 RGS20 IFT52 ERCC1 PGD ECT2 PDE5A EGR2 TBCE SVOP BACE2 PLD1 BBC3 PI3 CD47 RAPGEF1
STAM CACNA1S NXF5 HSD17B4 STAG2 UPP1 C2CD4A PSMC1 HOXA5 TICAM2 RAB3B ENSA GBX1 KIF3B AIPL1 MIF CD200R1 RPS6KA1 PTDSS1 TTLL1 KHSRP PDE4B PDSS1 PCDH20 NPHP1
ADGRB3 IRX3 PCLAF ACKR1 FIS1 HDAC3 IFNG LPP SCIN NR1I2 PKD2 PPP1CB JPH3 PLXDC2 GATA4 STK38 GJA10 XPNPEP1 CHRNA5 GDA ATP1B2 ADRA2B RNF2 MINPP1 SCOC
DDB1 KIFC2 RTN3 SEMA5A MLNR MACO1 SGPP2 COX4I1 SPOCK2 S100A1 HTR6 LRP2 RRAS SLC6A15 SRSF2 RESP18 ZDHHC9 KCNIP3 DNM1 SHROOM3 DUSP1 RAB27A PPP1R13L CHSY1 IFNA2
ORC3 NPY2R CLDN11 ABCG1 FGF17 DPP10 CCN2 HAAO ADCY9 FAT2 PLXDC1 EMP3 SELENOS CASR NOL3 MPIG6B CTRL CLEC10A DYNLL1 ADAM9 ZEB1 NXN M6PR SLITRK5 MICAL1
ARNT CUL3 ADCY5 STMN3 ALKBH2 STON2 SEPTIN3 CLEC3A TK1 DDN TXN2 NGEF STK26 VWF LINGO2 PAK3 MAPK11 CELSR1 GFI1 DYRK2 PRLR DLGAP1 CLSTN2 AP4B1 CDK16
YY1AP1 TSN INPP1 NKX6-3 FZD3 GJC3 FLRT3 IL31 GPSM2 CAPNS1 DUOX2 SELENOW TIA1 TRIOBP CXCR6 GPR68 NPEPPS PBX1 CRY2 ERC2 CLEC2B REL TBC1D24 PMM2 RPS6KA3
DOCK1 ARHGAP32 NR0B1 PAPSS1 NKX6-1 ANGPT1 ADCY6 HAX1 S100A4 HES1 MMD ZIC4 ARHGEF3 TUBB MSI1 AKAP9 NFKBIE RNASE2 SH2B1 PANX3 AGPAT2 ALDH1A1 TPPP DOCK3 PARG
YY1 AKAP5 EOMES ACE NAPA CNTN3 ADCY7 CDR2L CDK2AP1 IMPA1 AKAP13 PLAUR CAPS CSK DYNC1LI1 TFIP11 TRIP10 DOCK9 KLK6 FRY MIR183 FGFRL1 FGF12 AP5M1 MALL
THRA COLQ EDDM3B F11R PDE9A INSL3 NFIA GDI2 PLCB1 KRT74 ADCY10 CDH10 PROX2 BNIPL TES KLK1 IRF3 APPL1 VPS41 DCLK2 DLGAP3 PTPN4 FPR2 G3BP1 NR2F2
MYF5 NRSN1 KLK8 VAC14 DRG2 LYNX1 NSG1 NXPH4 PADI2 MAP3K2 KLHL2 GUCA1B CD40 SH3KBP1 ACP2 PTGIR RBX1 PSG3 MGAT4C FAF1 GPR55 ARHGAP33 TDP1 PTPRG HSD3B1
CD3D DDX19B TPM1 ATRX VRK3 MAPK15 PI4K2A PFN3 RGS19 MPG CBX7 ADAMTSL1 AQP3 MIR130B CARMIL1 DACT1 JAKMIP1 UBE2I GBP3 FKBP5 TCF12 RECQL TMOD4 ERRFI1 MB
NCOA1 CISD1 IL18 NXF1 FGF3 SYNDIG1L MPDZ STX12 ABCC4 OPCML POMT1 C1QTNF5 DPP9 TRIB3 GAA PTPRA TRHDE FGF10 TET1 ARF1 TLX1 HOGA1 THRSP ARHGDIA FOXO6
CTXN2 TTLL6 IDUA SUV39H1 SCLT1 PRPF40A AVPR1B SLC5A5 CDKL2 HIVEP2 B4GALT3 CKAP2 B4GALT2 WFS1 MRGPRF NSUN2 HERC3 C1R CLCA1 GCM1 PDXK MSRA DLST PRICKLE1 ABHD12
ENO1 TSC22D1 SCAND2P ADGRA1 CHRNA3 POU2F1 RBPJL MARK1 CISH ST6GALNAC5 MAFB ADRA1B VASN PRPH2 RNF11 HJURP MED6 H2BC11 NFIC SPG21 ATP5PO MYO3A DPP8 ASIC5 ADAMTS4
ILF3 TFAP2E HTR1B TMEM38A HMCN1 MSTN RIMS1 AQP6 CXCL16 IREB2 PPP1R3F GIT1 NFIL3 SPTA1 PFKM ADRA1A PROCR SSTR3 RRM1 ZNF385A CPEB3 DCPS SCD SEMA4F SULT2B1
TYROBP MARK2 GLO1 HSD11B2 MDH1 FOXS1 LMTK2 PACSIN2 MAP3K10 NMNAT3 SUCNR1 HCRTR2 CR1 SLC6A8 VBP1 ZDHHC13 FKBP1A ABCB5 MAB21L2 CLSTN1 REN CALHM1 TLE4 IL6R STK33
CLTB CYTL1 KDM6B ERO1A MIR95 FDFT1 HSPA1A ABL2 ITGA2 SLC17A9 ACOT7 SEMA4A PLEKHF1 WLS KLC3 RAMP3 RAB43 MTCH1 TRARG1 VAV2 AAK1 GALR3 SLC44A2 CALU CRBN
PGRMC1 MICU2 MMP8 SAMD1 PMEPA1 KRT71 MADD UAP1 UTS2R IVD PPIG RNMT EZH2 CC2D1A XYLB HPGDS NOVA1 CYBB PPP1R3C PPP6R3 GPR183 MPPED1 NRG3 CS ELOVL4
DCK SNX3 CREM RAB13 MAGEC1 FAS API5 SLC31A1 SLC25A27 SYT12 TMEM106B GPR39 ETV1 CYP2E1 AGAP1 PNKP PDE4D SP9 STK4 DDB2 DNAJB2 CD74 SCG5 DRD5 NME2
RAC2 SAMD9 ICAM2 SIL1 GBE1 TAF9B PGR NKD2 UCN2 FABP5 SCNN1D WARS1 RANBP9 PIP4K2A USP18 GPR15 PHAX KCNK1 ADAM22 PTPRN KIAA0586 CAPRIN1 USP46 CRB1 PDS5B
FKBP14 HLA-DRB1 TFG MBTPS2 SEC24D KRT72 ARR3 PSMA5 CUL5 ZNF521 RPL19 MMP19 CNR2 GBA2 PARL MAPKAPK2 KCNJ5 SLC5A4 ZC3H14 MED27 NUBP2 CEBPB MIR10A NAV3 RTKN
FOXA1 ZNF804A ADORA2B ANKRD6 TPM3 REG3A EMC7 PFN4 EIF4E SEMA4D CXCR1 GRXCR2 GRAMD4 LDHA KLRG2 RPA4 INPP4B RCHY1 MTNR1B SCAMP5 CLEC2L TPRA1 NCR3 GEM RNASE3
REM2 FOXRED2 PITPNA ISLR2 CXCL2 FBXW5 P2RY12 EHMT1 IGSF9B NUDC TPRKB RAB15 TOE1 SYBU DXO OR13H1 KCTD18 STAT6 LYZ BMP5 MMUT MOGS XPR1 DLK1 LRRC7
BOD1 ARFIP2 PIK3CG NMUR2 CTPS2 PTS MMP20 B9D2 LSM11 UBQLN1 CYBA PRB3 ZNF185 DVL1 PEX5L DAGLB FKBP4 LRRN2 PDE7B TXNRD2 XPO1 P4HA2 PPP2CA KCND3 LINGO4
PPARD ZYX CD81 UCN3 LILRA6 LANCL1 HIPK2 SGPL1 MRPL49 LMNB2 ELN PGBD5 RAMP2 ASPNAT SNX17 POLG TYK2 DGKG AFF4 H2AC18 H2AC19 AKR1A1 TGFBR2 H2AC20 VCX3A
G2E3 NUTM1 SPECC1 PPM1H CYP2D6 GPR45 HYCC1 NMU HLA-DOB MRPL12 IGSF9 DNAJC6 PPP2R5D PRPS1L1 ADPRH GDF6 LINC02914 ACLY A2M SDCCAG8 PPA2 UPRT KLKB1 RAB6A RGS16
MRGPRX4 TXNRD1 PLA2G12A CLIP1 TIMM23 PGBD3 GLRB PIK3R1 TP73 UBE4B VASP SUCLG1 HLA-C KCNK17 RHBDL3 IGF2BP1 ATXN2L GAN NRBP2 CFAP97 CDAN1 ARFGAP1 CASQ1 LMO1 OGT
SORD MCRS1 CDV3 CASQ2 SYT14 SLC25A20 CHRNB4 CFD BAK1 NAMPT PRKD1 TTC8 RPL10 SCN5A CCL15 IRF6 PTGDR AGTR1 DIO2 CDH22 DNAJA2 PFKFB3 AHNAK IDI1 RETREG3
ATP11A IL3 KIF2A STIM1 FRS3 FGF11 DNAJC11 CYP2D7 GCGR TRAP1 LRRC41 AURKA RBM45 IRS2 FAU KCNG4 NENF SLC13A3 EEF1A1P6 FGF19 DEAF1 USP30 VRK1 UCP1 OR51E1
PRSS50 MSTO1 SNRPD2 NOX1 RND1 SCTR ARG1 SNX2 ATP6AP1 ECHS1 ZNF699 GLP2R CHST1 TSSC4 SPINT1 CACNG4 AANAT PTMS VAV3 CYGB AGPAT4 IL17A TBCB NPY5R HOXC10
SCN2B POMT2 ZC4H2 LMBRD1 DHFR PPP3CA S1PR5 TAPBP LGALS7 KCNIP2 UCK2 WASHC5 SENP1 PHF12 CHRFAM7A OXGR1 F10 SP6 UNC119B NDRG4 CGB7 DIRAS1 STC1 CHAC1 KCTD20
LINGO3 CGB5 TSPEAR MYPOP NOL12 IRS1 SYT6 RASA1 CCL4 ASIP SYT17 HNF4A PON1 IL31RA STX8 PSIP1 KIF13B H4C3 H4C2 H4C1 H4C6 H4C5 H4C4 H4C12 H4C11
H4C9 H4C8 ALPK1 SNX12 H4C15 H4C14 ROCK1 PPP1R14A H4C13 UBL3 H4C16 PDE6G TNIK CDH15 CGB3 MAGED1 CGB8 PCSK1N ARHGAP18 GRK5 APBA3 PRDX5 KRT86 KCNQ1 PPP1R3A
SMNDC1 CREB3L4 ZFX ADCY4 HDAC5 JMY NPFFR1 CERKL CACNG5 PPIB EFHD2 UBA52 RGS1 HSPA14 PSD RASGRP4 PALM NXPH1 HACE1 MED14 NDUFB1 P4HB AIRE WDR81 CINP
GNB4 NEGR1 BICDL1 FBN2 USH1G STARD13 AGA PPM1G CTSG CAPZA1 MARS1 CCNT1 RAB2A TFPI HELT MMP25 KCNA5 POLE BAIAP3 MYL2 ARL15 BIRC7 CNTNAP4 NBEA RABEP1
TTL KIF4A IQCB1 EPN1 SYTL4 LPA DISP3 CRADD KNCN TXNL4B USPL1 NLGN4X NLRP12 PPP5C SDK1 UBE2H GATA3 APBA1 PKM TENM2 DYNC1LI2 SMARCA2 SLC2A2 PRSS3 NACA3P
PTPN6 PPP2CB FBXO3 FLOT2 ATP5MC3 LRRC8B CIB1 SRY PPP3CB NHLH2 PSD4 POLM ADD3 MAPRE3 PSME2 OPHN1 NMS ANKFY1 AMIGO1 CAMK1 TBX10 DOC2B FANCC TAF4 HTR1F
SNED1 PPP1R16B TXNDC9 GAMT AQP5 CITED2 CDH16 PHYHIP RBM17 SLC2A4RG DNAJC14 SLC22A20P ITSN1 PDPN SLIT1 MPST SNRPD1 FOXO3 KAAG1 PPP6C PER3 TAX1BP3 LMCD1 TMEM59L PTPN1
ERCC5 TRHR WAS GOPC RIN1 ELK4 HP1BP3 UNG ERI3 ANP32E HDGFL3 MAB21L1 RARS1 MYBL2 MAMSTR UNCX AGO2 PRDX1 WDR36 SH3RF2 DKK4 XPA THOC2 SLC52A3 TPGS2
RNF41 CRTAM SYT15 NNAT PGK1 UBR7 CUL1 RHBG MAP4K2 CRYBA1 PDE6A HOXC8 ZFP62 XPC GSS MEGF9 PCSK1 PPIA DCP1B HMGCR PXDNL SRGAP2 BAG5 PMCH EP400
S1PR3 CTNND1 CEP170 MSMO1 PRDM10 F2 PHACTR4 CIRSR PPM1M AKR1B1 BEND3 UBE3C CROCC TCEA1 APLNR SNRPB2 UBA1 ATG14 NPTN YIF1A ATP4A ALDOC BLCAP HSPB2 MYL12A
NMT1 CCL20 AGBL4 NPBWR1 NPHS1 TBC1D5 DDX17 SREBF2 CYP26B1 MAPK8IP2 ROCK2 CYFIP1 LLGL1 ATP12A P2RY10 NEXMIF RAB7A IGFALS GDAP1L1 AQP11 AXIN1 RIMS2 RAG2 SMARCA4 CATSPER2
STRC SUPT5H CHST11 STRCP1 ABCD2 GABBR2 CCL4L2 COL1A2 REEP2 HAS1 HNRNPH3 FFAR4 MIR203A ABR ADAMTS3 NACA CTCF CLDN9 CCL4L1 H1-1 FASTK NME1-NME2 GABPB1 RUNDC3A FBL
NKX1-1 NEU4 SULT1A4 YKT6 TPST1 STMN1 CYB561 MAPK7 CLIC6 HSD17B10 EFS EIF2B5 BLOC1S5 GMNN CR2 SORCS2 ZACN MAP1S ASH2L FANCA WNT7B TACSTD2 TIMP4 FBXO32 KCNB1
SLC25A22 EIF4G1 PLXNC1 MYH1 DNAJC3 EYA2 SLC2A8 ARK2C AMIGO3 ADGRL2 ENTPD1 SGSH RBPMS SCNN1G BEND5 DMBT1 TNFAIP8 ABCG4 C1QTNF4 TUBB2B PDCL2 CLCN3 SERPINA2 B3GALNT1 KCNIP1
NINJ1 SEMA4B B3GALT6 MGP YWHAE SYNGR3 LAMA1 LIN9 WNT3 MPRIP CHL1 GCSH TRRAP RINL DDT MARCO DMBX1 TENT4A PGAM5 GIPC1 FBP1 BIN3 CTTNBP2 CYCS HINT1
ABT1 HPSE CDSN SGK2 SYNGR1 GNAZ SATB1 HAND1 ZFY GPR155 VPS33A ATP6V0C CD79A SLC9A5 RTTN NAA50 RPP25 SHC2 RNF25 PTDSS2 GADD45B GNAT2 MCOLN1 MTSS1 CEP131
TGIF2 LEMD3 GH1 NSMCE3 CA10 ARF5 SYNCRIP SMARCD3 PDHB ADAMTS2 RHCG GGA3 EXOC6 GCFC2 TMOD1 KHK PPARGC1A PTAFR S100A13 SPHK2 RAB4B CAVIN1 CHIA HTR3B RAB31
SEPTIN14 CDC37L1 ARHGAP1 SERPINA13P KCNN4 PTX4 SOX4 MIRLET7D TEX2 NXF2B NXF2 RUVBL2 CDKL3 GPC4 ZBTB45 RFXANK MICAL3 MYRF GC ADCYAP1R1 LMO3 MARCHF3 CLP1 IGF2R PSMB9
TRAPPC4 MRO MAP4K1 TLK2 KLK15 WIPI1 FUT9 NPB SERPINF1 ARFGAP3 DOK6 ZNF197 FRRS1 MLLT6 MYO1H CSNK2B YTHDC1 SSNA1 SPRY1 SUN3 SRP9P1 SRP9 MACF1 HRH4 FBXO38
LRFN2 GPI TMEM132D TJP2 CNST TECR UPF3B KCNAB2 GTF2IRD1 PTCHD3 FGF16 F5 CHD4 CLMN SESTD1 FLYWCH1 STAR UCHL3 TOM1L1 FANCD2 DPYS LRP6 WDFY1 PLEKHG5 USP39
HEXIM1 KAT2B RBP3 HDLBP PICALM PRDM1 MTR MCPH1 FXYD3 OPALIN WASL HPX SLC5A8 SNRPN UCHL1 FOXJ1 CALN1 CSDC2 TRBC1 RIPK3 LRRTM3 TMEM245 CLDND1 GPR18 CXXC1
AARS1 ST3GAL3 STC2 RPAP3 RBMS1 HSPA1B MED18 TOM1 ENO3 CHMP2A SLITRK3 INVS COX4I2 APOA2 DYNLT1 NPSR1 SEPTIN6 ABCA4 NOVA2 RTN4IP1 CPEB2 TYRL CARF ARHGAP35 KLC2
TUBB2A CDK18 TPPP3 SORBS3 KIF21B PKLR ACTL6B QRFP SMC1A CDH13 USP5 CDC42EP4 SLITRK2 TXNIP CEP152 MCAM APOC3 RARB PTPN5 SNX18 MSH3 HEY2 KLHL20 SPTBN5 NUBP1
CYS1 ZMYND19 SLC22A17 KIF15 MSMB NAB2 CNPY3 MAEA PRICKLE2 CYP2C8 FSCN3 ATP6V1E1 PPEF2 POLI UGT2A1 SERINC2 NCKIPSD SH2B3 ERG ACSBG2 DSC3 MED21 KRTAP1-3 SLC39A3 VPS52
HTR7 NLN CHRNA9 OTUB2 RNF182 MIR25 AREG DYNC2LI1 MARCHF5 NVL CDKN2C SLC1A4 PPP1R1A SERPINA6 GSK3A NPR2 SLC10A6 ENPEP GRIP2 ADAMTSL3 LARS1 ORAI1 FABP3 TMOD2 SUFU
SOX21 CYB5A TREM2 RPL4 DSCC1 CD38 HACD1 KRTAP1-1 ATMIN PLA2G7 ATL3 DGKA CDC42EP3 SLC12A9 XYLT1 TNNT1 MIER1 LRFN3 RHAG KCNN1 TTLL11 KIF26A FAM162A ARIH2 CYC1
KLK9 APOL3 R3HDM2 LGTN EPHA1 BMF SNRK OPLAH ZMPSTE24 CCNDBP1 STX6 AGL PSMD13 WNK1 PYCR1 SYNJ2BP SERPINA3 PRKACA CTNNBIP1 ARHGEF2 PHF10 SLC4A7 ARHGAP22 NTAN1 USP19
TCF4 MATR3 CYP4A11 TMBIM4 TNFAIP6 DLL4 DBT CYLD TRANK1 ZIC3 SLC7A5 GABRG1 PI4KB PDZD4 AKAP6 FXR1 DBR1 TPMT ENTPD4 PIK3R3 MLYCD PREPL LBP BTBD9 RGS17
MVP PA2G4 NPVF CYP19A1 SNRPA ACTN1 SLC39A7 MIR212 TLR1 ADGRL3 NAP1L5 TNFSF8 DUSP2 GLRX YIPF1 SURF4 TNPO1 B3GALT4 SCYL1 ASL DYRK4 DARS2 DROSHA UPF1 NGDN
TFR2 CD58 STX2 GZMB MCM3 NOSIP DNASE1L2 HSPA12A BRD2 PRLHR SAA2 PRDM13 PGLYRP3 POU5F1 TCF7L1 LAMC1 CHRNA1 VRK2 NCKAP5L MXRA8 CCDC136 CD86 SLC30A4 SBF2 LRP1B
STXBP5L SCAMP3 NR2F1 MAN2B1 IFT54 SEC24A EHD1 MRC1 PFKFB2 KCNAB3 GPANK1 DVL2 MT1F CCDC85C FES SNORA29 PSME3 AURKC IL17RC SOX13 SULT4A1 SELENOK SLC29A3 RCOR2 SOS1
PHB1 IRX2-DT NR1H2 CARM1 CTNNB1 SAMD4A SYPL1 GOT1L1 CETN2 GREM2 HPGD TUBA8 TBL1X SNORD118 NDRG3 DOC2A PATE1 ANO8 OTOF ROM1 RNF31 HOXA3 WDR83 CDC50A KCNK6
GRK1 GIN1 MYH10 LSP1 FZD10 HIF3A TTBK2 PCBD1 PUM2 CCNH SSH1 KIAA1549 IDH2 SNX25 PSMD7 ICE2 USP9X DDX21 GRXCR1 CDC5L RAP1A HNRNPH1 RAN TBCD PLCH2
GORAB MCF2L SEPTIN11 SPATA21 INPP5D PPP1R1C DYNC1I1 EIF2AK4 LCK ATG12 SESN2 LCMT2 OSTM1 SLC6A5 MON1A HIPK3 CUL4A SH2B2 MIR214 STRADB ZDHHC2 DEK MIR223 DNMBP TCERG1
VCX FKBP8 NPY1R MAGI3 QDPR MIR27B BBS7 MAF LSR ABCD1 SELENOH IFITM3 SYT11 IL34 UNC50 ADO TRAF6 NEURL1 VCX2 ABCD4 MTA2 DLAT CLDN1 TCHH PNMA1
DOP1B DDO AKTIP E2F3 IL1RAP NOC2L PIKFYVE TFEB NACC1 GSTT2 UGP2 STEAP2 TSNAX RRAD PTPRC NLK NPDC1 TFEC RNPEP ARHGAP17 CCNA2 RASGEF1B FLT4 PTCD2 CACNB1
KHDRBS3 PTPRM UTS2B OSCAR PGC SLC9A7 CBR3 GSKIP AASDHPPT DRAM1 H1-2 LIMK2 VGLL3 POR VCX3B RREB1 NAP1L2 TFDP3 BLOC1S6 GPC5 GSTT2B TGM1 CCS CRABP2 VPS72
PCM1 CHRDL1 CD163 RGS12 FER SLC26A4 SLC38A7 FEM1B PHACTR2 SPRY4 TBP ECI1 SERPIND1 GNAL TMPRSS3 BNIP2 SERPINI1 NNMT CLCN4 EDDM3A SIN3A COL8A2 GCAT CIDEB ELOVL1
DDX11 DOK5 NPPB LEF1 DDX6 KCNE1 SLC67A1 NMUR1 ZNF266 FOXQ1 TGM4 PEX13 PDLIM3 ARHGEF6 PAX8 CXCL11 FASN KYAT1 CAGE1 KLF9 CAMK2N2 CDK17 GABARAPL2 GPR35 UACA
MED17 KCNH4 CCR8 PAGE5 MDH2 C1QL4 MST1R NME3 MLH3 ONECUT3 NME4 HEATR6 ACE2 C3 HSPBP1 MTM1 DAAM1 TRAPPC9 SLC25A23 HOXB8 DOCK6 SMAD5-AS1 DNAAF11 CER1 BLVRB
TMSB4X CDKN3 LIG3 GPRC5B MYO1F PHF8 EP300 CHRNA2 TBL1Y KDM4C TANK BMPR1B DAB1 MEN1 STK38L CELF1 SCRT2 MIR185 TMBIM6 CYP2A6 EDN2 ERP44 BMPR1A UPF3A SLC38A6
EMILIN1 FABP4 AK6 TRPM2 ZNF224 PRX CCDC86 HBP1 NPR3 CYP7B1 IL33R VSTM2L FOXP4 OLFM4 SRGN TFB1M SMAD1 RHOD CLIP3 S100A9 VDR PIGY PLPPR4 SLC8B1 FUT2
PROKR1 VPS11 PTPRJ SLC6A17 SYCN CCNB3 GABRA3 FLRT2 ADIPOR2 ERP29 GNRHR2 TAAR5 BUB3 STMN4 FNDC3A KRT81 RGN ZFP36 TPCN2 DNMT3L KL SKP1 ARHGAP31 SYNGR2 MAST4
CLDN3 HNRNPM CDC16 PTPN22 SMARCE1 VPREB1 SLC41A1 B4GALT6 ANXA4 BCO1 SLC3A1 B9D1 PURA PRC1 COL19A1 BSG HMGN3 SALL4 SLC9A9 FKBP1B SRSF5 DYM ATRN ARHGAP44 H1-5
WNT9A PRKD3 IQSEC3 CMKLR2 AMOT ARMCX3 SLC25A37 PLD6 SH3GLB1 ATP1A2 CDK12 PLPP6 IL36B C12orf57 PIRT CNNM4 LMAN1 FSIP1 CAMTA1 AMHR2 RAB5A PLK4 CDK5RAP3 CHORDC1 CNOT1
PLSCR3 ZFP64 TTLL7 RERE DCN RAB3D VGLL2 TIAL1 UFM1 DCP1A IL16 AQP12A CYP2B6 TTC34 GPRASP2 RPGRIP1L ACSM3 DLX3 UBE2D3 VEGFC PGM3 CHMP4B SLC39A12 PRP4K NDUFAF2
RALB ATP6AP2 KIFBP IRF2BPL ANPEP VTA1 GAB2 MT1A DDX52 PIDD1 HECW1 GJA5 THPO CDC20 ARHGEF1 HOPX NDUFA1 DGUOK HOXA4 CHRNB2 CLDN7 ALDH2 THBS4 CPA1 CHML
GTF2I PSMC3IP AQP8 CDH18 LMNA TLK1 PDLIM4 GMEB2 POU2F3 SGMS2 APOA1 CIZ1 UBE2M TTC3 SF3A2 CHRDL2 ALDH1A3 XDH ACTN4 TMEFF1 CACNG1 ARPC5 HDAC8 ANXA6 THTPA
PPP1R9A MAP3K6 PDPK1 GADD45G WNT2B MVD PTPRU CHMP3 SLC16A8 SMARCAD1 IRF9 CCNG1 LTK PIK3R2 GPR139 ENDOD1 CALCB ABCC2 CAPZB DGAT1 LOXL2 SLC7A6 NDUFB9 B3GNT3 C2CD5
GPR50 FTMT NDUFAB1 KRT12 SEPTIN8 MYBL1 ATP6V0A1 DDX47 TOR3A IGFBP6 ATP6V1B2 DFFA KLHL17 OCA2 CILK1 OTOS WIF1 ALAS2 FCN2 SCAMP1 GCKR TMIE CAPN6 HDGF XRN1
ZFHX2 OLFML2B PCDHB1 MAPKAP1 RAB39B MT1X SLC46A1 POU5F1B GAS2L1 AK1 SLC9A6 TPI1 PPP1R2 TNFSF13B CIP2A TMEM163 MRE11 DYRK1B UBIAD1 HM13 PLK3 OGFR AMBRA1 PRTN3 DACH1
CADM2 CERS1 SNTB2 TNFSF12 CRAT OFD1 LRFN1 PDK2 NEDD1 GABRB3 IL4R TBCA KCNJ13 ALX4 GOLPH3 ACOD1 RMDN3 GPNMB SMCO4 NFATC3 S100A3 ARHGAP4 EXOC3 PATJ NCOR2
MASP1 GIP CASS4 KIRREL1 EIF3M SLC25A16 BRSK1 NUP62 ZKSCAN7 CLASP2 MAFG SLC25A14 SLC10A1 CSF1R SCD5 CORO1B PTCH2 FGD4 KHDRBS1 GIGYF2 CDK13 NIN INTU SLC6A11 OXA1L
FAT4 USF2 FGD1 BID ESM1 MKLN1 HADH USP2 CDIP1 CCL21 CUTA ANTXR1 HMX1 HFE SLC45A1 GML ENOX1 LDLRAD4 NHS TRO FERMT1 ACVR1C DLGAP2 ADIPOR1 OMA1
SP100 YME1L1 C1QL3 PTPRN2 KRAS CENPV PDLIM5 HIF1AN RPSA UBL5 PCDHGA10 IGFBP1 CSNK1D PAK6 F12 CFAP410 NLRP3 LBR IFITM1 CTBP1 GPR4 MRI1 CDH12 TNS2 EGLN3
ART3 IL27 GABRG2 GPR79P NET1 ELMO1 OPN3 BHLHE40 MYH6 PDZRN3 TMEM259 PLEKHB1 XRCC1 KCTD16 MXD1 CCNC FRMPD4 TGFBR1 ZNF48 ZNF525 MTX3 MSI2 CASKIN1 USP9Y EIF4EBP2
MFGE8 STAT2 TNFRSF10A ANGPTL4 SESN3 H1-0 DTX1 MAP4K5 GSTM2 PKD1L3 AKR1C3 MYT1 ZFHX3 RRM2 MLLT1 ITGA3 AICDA SCAP TRPV6 ARL6IP5 LDHAL6A MAP2K3 BIN1 SLC23A1 SFRP1
MTO1 SLC7A3 PRKCB TFCP2 ARSH YES1 TRIM63 RIMS3 SLC10A2 KRT15 PRKCZ PACSIN3 S100A11 MGAT5B EIF3A FZD7 SPTLC2 MMP16 ESAM PHLPP2 PRG4

Gene set: neuroblast
Any embryonic cell which develops into a nerve cell or neuron; an immature nerve cell. (BRENDA Tissue and Enzyme Source Ontology, BTO_0000930)
